Organism: Homo sapiens
Source: miEAA, miRBase Pubmed precursor

microRNAs (21):
hsa-mir-6509, hsa-mir-6511a-1, hsa-mir-6511a-2, hsa-mir-6511a-3, hsa-mir-6511a-4, hsa-mir-6511b-1, hsa-mir-6515, hsa-mir-6715a, hsa-mir-6715b, hsa-mir-6716, hsa-mir-6717, hsa-mir-6718, hsa-mir-6719, hsa-mir-6720, hsa-mir-6721, hsa-mir-6722, hsa-mir-6724-1, hsa-mir-6724-2, hsa-mir-6724-3, hsa-mir-6724-4, hsa-mir-892c

microRNA set: 22313525
